Set: PMC8863882-41419 2022 4627 MOESM8 ESM.xlsx-S-table8-down FaDu DDP Vs FaDu-gene Id
Species: Homo sapiens
Database: Enrichr library Rummagene signatures
Study: PMC8863882
Set type: gene sets mined from supplementary tables of open-access papers
Resource: https://rummagene.com/

Labelled down (759):
A3GALT2, AARS1, ABHD12B, ACD, ACER2, ACTL9, ADAMTS10, ADAMTSL1, ADGRB2, AGRP, AGTPBP1, AK1, AK2, AMPH, ANGPTL2, ANGPTL4, ANGPTL6, ANKRD63, ANLN, AOAH, AP1G1, APOBEC2, APOBEC4, AR, ARF6,
ARPC5, ARPC5L, ARR3, ARSK, ASB6, ASPN, ATG4D, ATL1, ATP5IF1, ATP6V0D1, ATXN1L, AUH, AUTS2, AWAT1, AWAT2, AZIN2, B3GNT9, BAHD1, BBLN, BBS9, BCAP29, BDH2, BEAN1, BICD2, BMF,
BMPER, BNC2, BSDC1, BTBD9, BUB1B, BYSL, C5, CA7, CACNA1E, CALB2, CALN1, CARD19, CARMIL2, CAST, CBFB, CBLL1, CBLL2, CCDC171, CCDC28B, CCDC32, CCDC9B, CCL25, CCND3, CD209, CD320,
CDC37, CDH1, CDH16, CDH3, CDH5, CDK20, CDK9, CDKL1, CDKN2A, CDKN2B, CDX4, CENPE, CENPP, CENPT, CERCAM, CERS4, CES2, CES3, CES4A, CFAP157, CHD1, CHIC1, CHST14, CHST4, CHTF8,
CIAO2B, CISD2, CITED1, CIZ1, CKLF, CKS2, CLEC18A, CLEC18B, CLEC18C, CLEC4G, CMTM1, CMTM2, CMTM3, CMTM4, CMTR2, CNTLN, CNTRL, COG4, COG8, COL16A1, COL5A3, COLGALT2, COQ4, CRAT, CRB2,
CTCF, CTRL, CTSL, CTSV, CTXN1, CXCR3, CYB5B, DAAM2, DAB2IP, DAPK1, DCDC2B, DDX19A, DDX19B, DDX28, DENND1A, DENND4C, DERPC, DGAT2L6, DHODH, DHX38, DHX9, DIRAS2, DISP2, DLD, DLG3,
DMAC2L, DMRTA1, DMRTC1, DMRTC1B, DNAAF2, DNAH8, DNAJB9, DNM1, DNMT1, DOLK, DOLPP1, DPEP2, DPEP3, DPM2, DPY19L1, DUS2, DUS4L, DYNC1LI2, DYNC2I2, E2F4, ECM2, EDA, EDA2R, EDC4, EDEM3,
EEIG1, EEPD1, EFNB1, EIF2AK4, EIF3G, EIF3I, ELAVL1, ELL2, ELMO1, ELMO3, ENDOG, ENG, ENKD1, EPB41, EPDR1, ERAP1, ERCC6L, ESRP2, EVI5L, EXOC3L1, EXOSC6, FA2H, FABP3, FAM120A, FAM167B,
FAM174A, FAM229A, FAM81B, FANCM, FBXL12, FBXL8, FCER2, FCSK, FDX2, FGD3, FHOD1, FKBP3, FNDC5, FOCAD, FOXO4, FOXP4, FPGS, FRMD6, FRS3, FSIP1, GADD45G, GALNT17, GAPVD1, GARNL3, GAS1,
GDPD2, GFOD2, GJB1, GLE1, GLG1, GLO1, GLP1R, GLRX, GLUL, GMEB1, GNG2, GOLGA1, GOLGA2, GOLM1, GPR141, GPR150, GPR176, GPR21, GPR22, GSN, GUCA1A, GUCA1ANB-GUCA1A, GUCA1B, HACD4, HAS3,
HAUS6, HCRTR1, HDAC1, HDAC8, HEPH, HERPUD2, HMCN1, HMGB4, HNRNPM, HP, HPCA, HPR, HSD11B2, HSF4, HSPA5, HYDIN, IARS1, ICAM1, ICAM4, ICAM5, IER5, IER5L, IFNA1, IFNA10, IFNA13,
IFNA14, IFNA16, IFNA17, IFNA2, IFNA21, IFNA4, IFNA5, IFNA6, IFNA7, IFNA8, IFNB1, IFNE, IGBP1, IGBP1C, IL2RG, IL34, IPPK, IQCC, ISCA1, IST1, ITGB1BP2, IVD, IVNS1ABP, KANK3, KCNK16,
KCNK5, KCTD19, KEAP1, KHDRBS1, KIAA1614, KIF4A, KIF4B, KIF6, KLHDC1, KLHDC2, KLHL28, KLHL9, KNL1, KNSTRN, KPNA6, KRABD5, KYAT1, L2HGDH, LAMB1, LAMC1, LAMC2, LAPTM5, LAS1L, LCAT, LCK,
LCN2, LHX2, LHX6, LIX1, LMX1B, LNPEP, LRFN2, LRR1, LRRC36, LRRC8A, LRRC8E, LRSAM1, MANBA, MAP2K7, MAP4K5, MAPKAP1, MARCHF2, MARCKSL1, MARVELD3, MATCAP1, MATCAP2, MATN1, MBD3L1, MCEMP1, MDFI,
MDGA2, MECR, MED12, MED18, MED20, MGAT2, MIGA2, MIS18BP1, MLKL, MLLT3, MOCS1, MORN5, MR1, MRPL28, MRPL4, MRPS10, MRRF, MSN, MTAP, MTSS2, MUC16, MVB12B, MYO1F, NAA35, NAE1,
NAIF1, NALF2, NAP1L2, NCF2, NDUFA8, NEK6, NEMF, NFAT5, NFATC3, NFIL3, NFKB1, NFYA, NHSL2, NHSL3, NIBAN1, NIBAN2, NID2, NIN, NINJ1, NIP7, NKAIN1, NLGN3, NME8, NMNAT2, NOB1,
NOL3, NOL8, NONO, NPL, NPSR1, NQO1, NR5A1, NR6A1, NRCAM, NRN1L, NSUN5, NSUN5P2, NTMT1, NUP188, NUTF2, NXNL2, OARD1, ODF2, ODR4, OGN, OGT, OLFM2, OLFML2A, OMD, OPHN1,
OPRD1, OR1J1, OR1J2, OR1J4, OR1L4, OR1L6, OR1L8, OR1M1, OR1N1, OR1N2, OR1Q1, OR2Z1, OR5C1, OR7D4, OR7E24, OR7G3, OTUD6A, P2RY4, PABPC1L2B, PARD6A, PBX3, PCP2, PCSK1, PDC, PDCL,
PDE4A, PDF, PDP2, PDPR, PDZD11, PEF1, PET100, PGAP6, PGC, PHACTR4, PHAF1, PHC2, PHF2, PHGR1, PHKA1, PHLPP2, PHYHD1, PIN1, PIN4, PIP5KL1, PJA1, PKN3, PLA2G15, PLA2G4A, PLCB2,
PLEKHG4, PLIN2, PMFBP1, PNPLA8, POLE2, POM121, POM121B, POM121C, PPAN, PPAN-P2RY11, PPP6C, PRAM1, PRG4, PRMT7, PRPF39, PRR36, PRRX2, PSIP1, PSKH1, PSMB10, PSMB7, PSMD7, PTGES, PTGES2, PTGS1,
PTGS2, PTP4A2, PTPA, PTPRU, PTRH1, PUM1, PYGL, RAB11B, RAB14, RAB42, RABEPK, RABGAP1, RAD51, RALGPS1, RANBP10, RASGRP1, RAVER1, RBBP4, RBM18, RC3H2, RCC1, RDH8, RETN, RFESD, RFWD3,
RGL1, RGMB, RGS16, RGS8, RGSL1, RHOBTB3, RIOK2, RIPOR1, RNASEL, RNF19B, RNF2, ROR2, RP9, RPL10L, RPL12, RPL36A, RPL36AL, RPS28, RPS29, RPS4X, RPS6, RPUSD2, RRAD, RRAGA, RTL5,
RTRAF, S100PBP, S1PR2, S1PR3, S1PR5, SAV1, SAXO1, SAYSD1, SBDS, SCAI, SDC3, SECISBP2, SEMA4D, SEPTIN7, SERINC2, SESN2, SET, SETSIP, SF3B3, SFRP4, SH2D3C, SH3GL2, SH3GLB2, SHC3, SHCBP1L,
SHFL, SKIC3, SLC12A4, SLC24A2, SLC25A25, SLC26A3, SLC26A4, SLC27A4, SLC2A8, SLC39A8, SLC7A3, SLC7A6, SLC7A6OS, SLC9A5, SLC9B1, SLC9B2, SMG7, SMPD3, SNAPC2, SNAPC3, SNRNP40, SNTB2, SNX12, SOS2, SPATA31E1,
SPATA9, SPIN1, SPOCD1, SPOUT1, SPRED1, SPTAN1, SPTLC1, SRP14, SRSF4, ST3GAL2, ST6GALNAC4, ST6GALNAC6, ST8SIA4, STARD3NL, STARD8, STOM, STRBP, STX6, STXBP1, STXBP2, SUSD3, SWI5, SWT1, SYK, SYNC,
TACR3, TAF1, TAF12, TAF1L, TAF8, TANGO6, TAT, TBC1D13, TBX20, TEDDM1, TERB1, TERF2, TEX11, TFEB, TGFBR3L, THAP11, THBS1, TIMM44, TINAGL1, TK2, TMCO5A, TMED6, TMEM200B, TMEM208, TMEM234,
TMEM39B, TMEM54, TMX1, TOGARAM1, TOMM6, TOR1A, TOR1B, TOR2A, TPPP3, TPR, TRADD, TRAPPC5, TREM1, TREM2, TREML1, TREML2, TREML4, TRIM50, TRIM62, TRIM9, TRMT1L, TRNAU1AP, TRUB2, TSEN15, TSLIG1,
TSLIG3B, TSNAXIP1, TSPO2, TSSK3, TTC16, TTLL11, TUT7, TXLNA, TXNL4B, TYK2, TYW1, TYW1B, UBE2D3, UBL5, UNC5CL, URM1, USP20, USP49, UTP4, VAC14, VCPKMT, VN1R2, VN1R3, VN1R4, VPS4A,
VSIG4, WDR38, WNK2, WWP2, XAB2, YARS1, YIPF6, YTHDF2, ZBTB26, ZBTB34, ZBTB43, ZBTB6, ZBTB8A, ZBTB8B, ZC3H12B, ZCCHC17, ZDHHC1, ZDHHC12, ZER1, ZFAND3, ZFHX3, ZFP90, ZGLP1, ZMYM3, ZNF117,
ZNF121, ZNF160, ZNF23, ZNF266, ZNF317, ZNF347, ZNF362, ZNF414, ZNF426, ZNF486, ZNF490, ZNF506, ZNF557, ZNF558, ZNF561, ZNF562, ZNF595, ZNF648, ZNF665, ZNF670, ZNF679, ZNF708, ZNF716, ZNF718, ZNF722,
ZNF726, ZNF728, ZNF732, ZNF735, ZNF821, ZNF846, ZNF880, ZNF90, ZSCAN20
